oocyte microtubule cytoskeleton organization
Drosophila melanogaster, Gene Ontology annotations

Formation and maintenance of a polarized microtubule array originating from a microtubule-organizing center (MTOC) in the oocyte. An example of this is found in Drosophila melanogaster.

Identifier: GO:0016325
Synonyms: oocyte microtubule cytoskeleton organisation
Parent terms: is a establishment or maintenance of microtubule cytoskeleton polarity; part of oocyte construction
Child terms with annotated genes: oocyte microtubule cytoskeleton polarization (19)
Aspect: biological process
Evidence codes: IDA direct assay; IMP mutant phenotype; TAS traceable author statement

Genes annotated directly (15):
- baz (bazooka): involved in, IMP PMID:20152826
- chb (chromosome bows): involved in, IMP PMID:12538517
- DCTN2-p50 (Dynactin 2, p50 subunit): involved in, IMP PMID:26265702
- egh (egghead): involved in, IMP PMID:9533964
- egl (egalitarian): involved in, TAS PMID:11700288; IMP PMID:27017624
- grk (gurken): involved in, IMP PMID:16319114
- jvl (javelin-like): involved in, IMP PMID:21989913
- l(2)gl (lethal (2) giant larvae): involved in, IMP PMID:18094021
- Lkb1 (Lkb1 kinase): involved in, IMP PMID:12540903
- mael (maelstrom): involved in, IMP PMID:9409682
- mago (mago nashi): involved in, TAS PMID:11700288
- msps (mini spindles): involved in, IMP PMID:15530399
- par-1 (par-1): involved in, IMP PMID:10830165
- spn-F (spn-F): involved in, IDA PMID:16540510
- sqd (squid): involved in, IMP PMID:16291786

Further genes annotated to more specific terms (17):
14-3-3epsilon, 14-3-3zeta, BicD, btz, capt, Chc, cnc, Elp6, heph, Khc, osk, Pka-C1, Pka-R1, Rab11, Rab6, Rbsn-5, sktl
